# AUGGGUC

Organism: Mus musculus
Source: miEAA, miRBase Seed family mature

microRNAs (1):
- mmu-miR-3091-5p
